Organism: Homo sapiens
Source: Harmonizome dataset HMDB Metabolites of Enzymes
Set type: metabolite
Association: protein-metabolite associations by manual literature curation
Measurement: association by literature curation

Genes (34):
PNLIPRP1, MTTP, PNLIP, APOE, LIPC, MOGAT3, PNPLA3, CPT2, CETP, LIPE, APOB, CEL, MOGAT1, LIPG, P4HB, APOA4, DGAT1, PNPLA4, CES1, CD36, LPL, MOGAT2, APOC3, APOA1, DGAT2,
PLB1, PNLIPRP2, MGLL, LIPF, CPT1A, SLC27A1, APOA5, CPT1B, LIPA

Set: TG(20:0/20:2n6/24:1(15Z))
Link: http://www.hmdb.ca/metabolites/HMDB45929
